Structure: ABalpp
Species: Caenorhabditis elegans
Database: Alliance of Genome Resources curated wild-type expression
Description: embryonic cell
Identifier: WBbt:0006486
Parent terms: is a embryonic cell

Genes expressed here (21):
- ceh-13 (Homeobox protein ceh-13): (Nematoda Life Stage, in situ reporter) PMID:11820809; (Nematoda Life Stage, immunohistochemistry) PMID:10068646; 1 more
- ceh-43 (Homeobox domain-containing protein;Homeobox protein ceh-43): (Nematoda Life Stage, in situ reporter) PMID:11747075
- cnd-1 (Neurogenic differentiation factor 1): (Nematoda Life Stage, in situ reporter) PMID:18587405; (Nematoda Life Stage, in situ reporter) PMID:10976055
- egl-18 (Putative transcription factor egl-18): (Nematoda Life Stage, in situ reporter) PMID:11532911
- elt-6 (Transcription factor elt-6): (Nematoda Life Stage, in situ reporter) PMID:11532911
- glp-1 (glp-1/Notch intracellular domain): (Nematoda Life Stage, immunohistochemistry) PMID:8168128
- inx-3 (Innexin-3): (Nematoda Life Stage, immunohistochemistry) PMID:12679112
- mes-3 (Polycomb protein mes-3): (Nematoda Life Stage, immunohistochemistry) PMID:11729149
- mrg-1 (Mortality factor related protein 1): (Nematoda Life Stage, immunohistochemistry) PMID:17215300
- nhr-2 (Nuclear hormone receptor family member nhr-2): (Nematoda Life Stage, in situ reporter) PMID:9133437; (Nematoda Life Stage, immunohistochemistry) PMID:9133437
- pes-1 (Forkhead box protein pes-1): (Nematoda Life Stage, in situ reporter) PMID:8162851
- plp-1 (Transcriptional activator plp-1): (Nematoda Life Stage, immunohistochemistry) PMID:19084000
- ref-1 (Regulator of fusion ref-1): (Nematoda Life Stage, in situ reporter) PMID:16376329
- scc-1 (Sister chromatid cohesion protein 1): (Nematoda Life Stage, immunohistochemistry) PMID:12808038
- sdz-33 (F-box associated domain-containing protein sdz-33): (Nematoda Life Stage, in situ reporter) PMID:15581881
- sdz-36 (SKN-1 Dependent Zygotic transcript): (Nematoda Life Stage, in situ reporter) PMID:15581881
- sdz-4 (F-box domain-containing protein): (Nematoda Life Stage, in situ reporter) PMID:15581881
- sun-1 (Sun domain-containing protein 1): (Nematoda Life Stage, immunohistochemistry) PMID:15100407
- tbx-37 (T-box protein 37): (Nematoda Life Stage, in situ reporter) PMID:15056620
- tbx-38 (T-box protein 38): (Nematoda Life Stage, immunohistochemistry) PMID:15056620; (Nematoda Life Stage, in situ reporter) PMID:15056620
- unc-40 (Netrin receptor unc-40): (Nematoda Life Stage, in situ reporter) PMID:8861903
